Relations of Homo sapiens ST8SIA4 in curated interaction databases, through Pathway Commons

ST8SIA4 interacts with ACTA2 (IntAct/BioGRID) [PMID 28514442, 33961781]; ADAM17 (IntAct/BioGRID) [PMID 28514442, 33961781]; ADAMTS2 (IntAct/BioGRID) [PMID 28514442, 33961781]; ADGRV1 (IntAct/BioGRID) [PMID 28514442, 33961781]; AMIGO1 (IntAct/BioGRID) [PMID 28514442]; ANKRD46 (BioGRID) [PMID 33961781]; B4GALNT1 (IntAct/BioGRID) [PMID 28514442, 33961781]; BACE2 (IntAct/BioGRID) [PMID 28514442, 33961781]; BCAM (IntAct/BioGRID) [PMID 28514442]; BPNT2 (IntAct/BioGRID) [PMID 28514442]; C1QTNF7 (BioGRID) [PMID 33961781]; CACHD1 (IntAct/BioGRID) [PMID 28514442, 33961781]; CD109 (IntAct/BioGRID) [PMID 28514442]; CELSR2 (IntAct/BioGRID) [PMID 28514442, 33961781]; CLSTN3 (IntAct/BioGRID) [PMID 28514442, 33961781]; CNTNAP3 (IntAct/BioGRID) [PMID 28514442, 33961781]; DIPK1A (IntAct/BioGRID) [PMID 28514442, 33961781]; DNASE1L1 (IntAct/BioGRID) [PMID 28514442, 33961781]; EGFR (IntAct/BioGRID) [PMID 28514442]; EPHB4 (IntAct/BioGRID) [PMID 28514442, 33961781]; FAM234B (BioGRID) [PMID 33961781]; FAT1 (IntAct/BioGRID) [PMID 28514442, 33961781]; FBXO2 (BioGRID) [PMID 33961781]; FRAS1 (IntAct/BioGRID) [PMID 28514442, 33961781]; FREM2 (IntAct/BioGRID) [PMID 28514442, 33961781].
ST8SIA4 interacts with GALNT18 (IntAct/BioGRID) [PMID 28514442, 33961781]; HLA-C (IntAct/BioGRID) [PMID 28514442, 33961781]; HLA-F (BioGRID) [PMID 33961781]; HYAL2 (IntAct/BioGRID) [PMID 28514442]; ITGA4 (IntAct/BioGRID) [PMID 28514442, 33961781]; ITGA7 (IntAct/BioGRID) [PMID 28514442, 33961781]; ITGA8 (IntAct/BioGRID) [PMID 28514442]; ITGAV (IntAct/BioGRID) [PMID 28514442, 33961781]; ITGB5 (IntAct/BioGRID) [PMID 28514442, 33961781]; ITPRIP (IntAct/BioGRID) [PMID 28514442]; KIAA0319L (IntAct/BioGRID) [PMID 28514442, 33961781]; LARGE2 (IntAct/BioGRID) [PMID 28514442]; LNPEP (IntAct/BioGRID) [PMID 28514442, 33961781]; LRIG1 (BioGRID) [PMID 33961781]; LRP11 (IntAct/BioGRID) [PMID 28514442]; LRP5 (IntAct/BioGRID) [PMID 28514442, 33961781]; LRP6 (IntAct/BioGRID) [PMID 28514442]; MR1 (IntAct/BioGRID) [PMID 28514442, 33961781]; MRC2 (IntAct/BioGRID) [PMID 28514442, 33961781]; NCAM1 (HPRD) [PMID 9774483]; NDST2 (IntAct/BioGRID) [PMID 28514442]; NLGN2 (IntAct/BioGRID) [PMID 28514442, 33961781]; NOMO1 (BioGRID) [PMID 33961781]; NR2F2 (BioGRID) [PMID 33961781]; NRP1 (IntAct/BioGRID) [PMID 28514442].
ST8SIA4 interacts with NRP2 (IntAct/BioGRID) [PMID 28514442, 33961781]; NRSN1 (BioGRID) [PMID 33961781]; OAF (IntAct/BioGRID) [PMID 28514442, 33961781]; PDGFRA (BioGRID) [PMID 33961781]; PLXNA1 (IntAct/BioGRID) [PMID 28514442, 33961781]; PLXNA2 (IntAct/BioGRID) [PMID 28514442, 33961781]; PLXNA3 (BioGRID) [PMID 33961781]; PLXNB2 (IntAct/BioGRID) [PMID 28514442, 33961781]; PON2 (IntAct/BioGRID) [PMID 28514442, 33961781]; PRKD2 (IntAct/BioGRID) [PMID 28514442, 33961781]; PTCH1 (IntAct/BioGRID) [PMID 26186194, 28514442, 33961781]; PTGFRN (IntAct/BioGRID) [PMID 28514442]; PTPRK (BioGRID) [PMID 33961781]; PTPRU (BioGRID) [PMID 33961781]; RIGI (BioGRID) [PMID 32513696]; RNASEL (IntAct/BioGRID) [PMID 28514442, 33961781]; RUFY1 (IntAct/BioGRID) [PMID 28514442, 33961781]; S100A2 (BioGRID) [PMID 33961781]; SCGB2A2 (IntAct/BioGRID) [PMID 28514442, 33961781]; SEMA4D (IntAct/BioGRID) [PMID 28514442, 33961781]; ST8SIA2 (BioGRID) [PMID 33961781]; STK39 (IntAct/BioGRID) [PMID 28514442, 33961781]; SUN2 (BioGRID) [PMID 33961781]; SUSD1 (IntAct/BioGRID) [PMID 28514442, 33961781]; TAF1 (BIND) [PMID 12808131].
ST8SIA4 interacts with TCTN2 (IntAct/BioGRID) [PMID 28514442, 33961781]; TGFBR3 (IntAct/BioGRID) [PMID 28514442, 33961781]; TMBIM6 (IntAct/BioGRID) [PMID 28514442]; TMEM132A (IntAct/BioGRID) [PMID 28514442, 33961781]; TMEM67 (IntAct/BioGRID) [PMID 28514442]; TUBA4A (IntAct/BioGRID) [PMID 28514442, 33961781]; TUBB3 (IntAct/BioGRID) [PMID 28514442, 33961781]; TUFM (IntAct/BioGRID) [PMID 28514442]; ZNG1A (IntAct/BioGRID) [PMID 28514442].